Organism: Homo sapiens
Source: Probes & Drugs

Targets (9):
- KDM4E (lysine demethylase 4E): biochemical pActivity 4.4
- CYP2D6 (cytochrome P450 family 2 subfamily D member 6 (gene/pseudogene)): biochemical pActivity 6.0
- P2RX3 (purinergic receptor P2X 3): cellular pActivity 4.23
- P2RX2 (purinergic receptor P2X 2): biochemical pActivity 4.0
- MEN1 (menin 1): biochemical pActivity 4.45
- CYP1A2 (cytochrome P450 family 1 subfamily A member 2): biochemical pActivity 4.5
- P2RX1 (purinergic receptor P2X 1): allosteric modulator; biochemical pActivity 4.99; cellular pActivity 5.23
- KMT2A (lysine methyltransferase 2A): biochemical pActivity 4.45
- CYP2C19 (cytochrome P450 family 2 subfamily C member 19): biochemical pActivity 5.3

Compound: MRS 2219
